# regulation of fibroblast growth factor receptor signaling pathway

Organism: Gallus gallus
Source: Gene Ontology annotations
Aspect: biological process
Evidence codes: IEA electronic annotation; TAS traceable author statement

Any process that modulates the frequency, rate or extent of fibroblast growth factor receptor signaling pathway activity.

Genes annotated directly (4):
- LRIT3 (leucine rich repeat, Ig-like and transmembrane domains 3): involved in, IEA
- NOG (noggin): involved in, IEA
- SULF1 (sulfatase 1): involved in, IEA
- WNT3A (Wnt family member 3A): involved in, TAS PMID:11290326

Further genes annotated to more specific terms (14):
SMOC2, CREB3L1, SULF2, GPC1, ITGB1, SPRY4, SPRY2, WNT2B, WNT8A, THBS1, SHISA2, SPRY1, SPRY3, DSTYK

Identifier: GO:0040036
Synonyms: regulation of FGF receptor signaling pathway; regulation of FGF receptor signalling pathway; regulation of FGFR signaling pathway
Parent terms: is a regulation of signal transduction; is a regulation of cellular response to growth factor stimulus
Regulates: regulates fibroblast growth factor receptor signaling pathway
Child terms with annotated genes: negative regulation of fibroblast growth factor receptor signaling pathway (10); positive regulation of fibroblast growth factor receptor signaling pathway (6)
